microRNA set: RHBDD3
Species: Homo sapiens
Database: miEAA, NPInter precursor

microRNAs (2):
- hsa-mir-150
- hsa-mir-24-1
